Organism: Schizosaccharomyces pombe
Source: PomBase single-locus phenotype annotations

Genes whose perturbation gives this phenotype (1):
- mei2 (RNA-binding protein Mei2): mei2-F644A-NLS (fusion_or_chimera, Not assayed or wild type, microscopy) PMID:41298081

Phenotype: FYPO:0010000
Identifier: FYPO:0010000
